# dense core granule

Organism: Rattus norvegicus
Source: Gene Ontology annotations
Aspect: cellular component
Evidence codes: IBA biological aspect of ancestor; IDA direct assay; IEA electronic annotation; ISO sequence orthology; ISS sequence or structural similarity

Electron-dense organelle with a granular internal matrix; contains proteins destined to be secreted.

Genes annotated directly (25):
- Scg2 (secretogranin II): located in, ISO
- Rap1b (RAP1B, member of RAS oncogene family): is active in, ISO
- Cpe (carboxypeptidase E): located in, IDA PMID:19553464
- Syt9 (synaptotagmin 9): is active in, IBA | located in, IDA PMID:11751925; IDA PMID:21551071; ISO
- Crhbp (corticotropin releasing hormone binding protein): located in, IDA PMID:10524337
- Ecrg4 (ECRG4 augurin precursor): located in, ISO; ISS (part of pancreatic endocrine cell) PMID:17284679
- Syt1 (synaptotagmin 1): is active in, IBA | located in, IDA PMID:11751925; IDA PMID:21551071; IDA PMID:22366033; IEA; 1 more
- Cadps (calcium dependent secretion activator): located in, IDA PMID:24356451
- Syt2 (synaptotagmin 2): is active in, IBA
- Syt8 (synaptotagmin 8): is active in, IBA
- Spx (spexin hormone): located in, IEA; ISO; ISS (part of pancreatic endocrine cell) PMID:17284679
- Syt5 (synaptotagmin 5): is active in, IBA | located in, IEA; ISO
- Syt13 (synaptotagmin 13): is active in, IBA
- Slc6a9 (solute carrier family 6 member 9): located in, IDA PMID:12091465
- Syt7 (synaptotagmin 7): located in, IDA PMID:20016973; IDA PMID:21551071
- Rap1a (RAP1A, member of RAS oncogene family): is active in, IEA; ISO
- Sod1 (superoxide dismutase 1): located in, IDA PMID:17403136
- Syt4 (synaptotagmin 4): located in, IDA PMID:10217258; IDA PMID:21551071; IEA; ISO
- Slc18a2 (solute carrier family 18 member A2): located in, IDA PMID:7568015
- Ncs1 (neuronal calcium sensor 1): located in, IDA PMID:9712909
- Slc6a5 (solute carrier family 6 member 5): located in, IDA PMID:12091465
- Vps13a (vacuolar protein sorting 13 homolog A): located in, ISO
- Bace2 (beta-secretase 2): located in, IDA PMID:19117266
- Pdyn (prodynorphin): located in, IDA PMID:16966485
- Myrip (myosin VIIA and Rab interacting protein): located in, IDA PMID:17827149

Shown not to apply (1):
- Baiap3 (BAI1-associated protein 3): located in, ISO

Further genes annotated to more specific terms (38):
Adam8, Adcyap1, Adrb1, Adrb2, App, Avp, Bdnf, Cacna2d1, Calca, Calcrl, Cck, Chga, Crh, Dmxl2, Dvl1, Fzd8, Ghrl, Gnai2, Grp, Hcrt, Htr1d, Igf1, Kif1a, Npff, Npy,
Npy1r, Oprd1, Oxt, P2rx2, Penk, Plat, Plcb2, Ptprn, Sst, Stxbp5, Stxbp5l, Tac1, Vps13c

Identifier: GO:0031045
Synonyms: dense core vesicle
Parent terms: is a secretory granule
Child terms with annotated genes: dense core granule membrane (9); dense core granule lumen (9); neuronal dense core vesicle (43)
